GO term: recycling endosome
Species: Dictyostelium discoideum
Database: Gene Ontology annotations
Description: An organelle consisting of a network of tubules that functions in targeting molecules, such as receptors transporters and lipids, to the plasma membrane.
Identifier: GO:0055037
Synonyms: endosomal recycling compartment
Parent terms: is a endosome
Child terms with annotated genes: recycling endosome membrane (2); EARP complex (3)
Aspect: cellular component
Evidence codes: IBA biological aspect of ancestor; IDA direct assay; IEA electronic annotation

Genes annotated directly (7):
- DDB_G0269332 (cation diffusion facilitator family protein): located in, IDA PMID:30404827
- sibA (integrin beta A-like protein): located in, IDA PMID:22219373
- DDB_G0282067 (cation diffusion facilitator family protein): located in, IDA PMID:30404827
- DDB_G0282233 (hypothetical protein): located in, IDA PMID:27170354
- rab14 (Rab GTPase): located in, IEA
- ampA (adhesion modulation protein A): colocalizes with, IDA PMID:23126556
- DDB_G0291141 (cation diffusion facilitator family protein): located in, IDA PMID:30404827

Genes annotated directly: is active in, IBA (6):
DDB_G0280481, DDB_G0286065, DDB_G0289755, DDB_G0292878, rab11A, rab4

Further genes annotated to more specific terms (5):
- DDB_G0272999 (polycystin-2-like protein)
- DDB_G0284973 (hypothetical protein)
- DDB_G0285655 (hypothetical protein)
- DDB_G0287445 (hypothetical protein)
- spiA (spore coat protein)
